Organism: Homo sapiens
Source: Enrichr library ARCHS4 TFs Coexp
Set type: genes whose expression correlates most with the named gene across public RNA-seq samples
Resource: http://amp.pharm.mssm.edu/archs4

Genes (299):
ATF7IP2, DZANK1, ZFPM2, SLC25A5P5, GK5, EFCAB12, ZNF253, ZNF962P, ERICH1, RP11-466G12.2, UBE2Q2P2, NIM1K, METTL6, GRM6, CDKL5, GAN, SLC9C1, FAM74A4, BP-21201H5.1, IGF1R, KMT2A, ZNF268, DOCK8-AS1, FGD4, ZNF347,
ZNF891, RRP8, ZNF7, CTD-3066C23.1, GSTO2, DNAJA1P3, PARP6, RPL7P50, BCRP3, AC007040.11, TRIM4, ZBTB41, CCDC163, CTD-2086L14.1, PRSS48, PEA15, IGSF22, TNRC6B, ZNF140, BOLA3P4, DYNC2LI1, RNMT, SBNO1, RPL9P5, ZNF665,
PRXL2C, MTND4P16, ZSCAN12, ZDBF2, ANKRD36, ZNF835, RPL9P28, TAF1L, ZNF766, UPP2, CRYGS, RP13-228J13.5, CCDC38, D2HGDH, LYPLA1P3, DDX11L8, KCNAB3, ZNF562, ATP5F1AP7, LINC02210, BAZ2B, PATE4, ATP1A4, OR10V3P, MAP2K4P1,
SCN2A, TUBGCP5, ZNF567, GYG1P1, PDE4C, LRRC36, TSPAN2, AC023271.1, ZBTB37, CEP290, ZNF90P2, ICA1, RP11-555K12.1, RP11-281O15.7, POFUT4, RP11-78F17.3, TAS2R20, HNRNPA1P40, RP11-79D8.2, ZNF470, TCAF2, KB-1980E6.2, AP4S1, TUT4, ZNF70,
RPL7P12, YWHAQP5, RP11-452K12.6, HCAR1, CYP4F8, ZNF284, BMPR1A, SLC25A51, AMD1P4, NEK5, ELP2, LRRC34, NKTR, MON2, RPL7P39, FAM221A, CCDC74A, SUZ12P1, TTC3, RP11-586D19.1, RP11-307A17.2, TMPRSS5, OTUD3, PIK3C3, LMBR1L,
RP5-1000K24.2, PGAM1P5, SLFN12L, RPL34P34, RP11-386I23.1, PNISR, ZNF320, CARM1LP, FNIP1, SLC1A6, MDM4, ZNF37BP, AKAP5, CEACAM19, CYP2AB1P, ANKRD36B, MPV17L, PLCXD3, ASAH2B, RILPL1, ALG9, TMLHE, AC004076.7, ZNF529, GYG2P1,
ASLP1, CCDC85A, TTC17, GTF2IP7, RPS27P14, TP53BP1, N4BP2L2, PDS5B, INGX, KIAA0232, ZNF99, DOCK7, ATAD2B, PHC3, CTTNBP2NL, AC009237.8, LRRC4B, RIMKLBP2, C2orf92, MCF2L2, RCAN3, AKAP9, ZNF969P, ZNF10, RP11-709A23.2,
MAP3K13, TLCD5, RPL7P19, ABCC6P2, RP11-111F16.2, MTCO1P14, PCDHGB9P, OTUD7B, GDAP2, MTND4P32, ELMOD3, INSR, BTNL10P, TUBD1, TRAV22, SEC22A, RP11-226E21.4, RP11-504P24.3, ZNF382, ZNF214, C1orf35, ZNF321P, XAGE5, DNAH14, AC011290.5,
WDPCP, PTEN, TAB3, ZNF204P, UBE2Q2P1, ZNF785, VPS54, DGKE, ZNF431, ZKSCAN1, TSPAN10, PCDHGA10, NANOS1, SACK1F, DEMA1, ZNF506, NPM1P2, RNF157, ZNF716, RP11-231P20.2, STK3, ZNF429, CH17-262O2.2, EEF1GP8, HDAC9,
RP11-697E2.6, ZFP14, PAFAH2, RSKR, RP11-163E9.2, OR8S1, CATSPER2P1, TBC1D24, KCTD19, C12orf71, FER, ZNF552, PCMTD1, MAPK1IP1L, RPL23AP23, GS1-165B14.2, DUOXA1, MRPL42, CATSPER2, RP11-26J3.4, RP11-578F21.2, AGO3, LTN1, RALGAPA1, RP11-468H14.1,
DAP3P2, FUT6, STXBP5, GSTM5, OTUD6A, IMMTP1, SOCS2, AC098831.4, CSNK1G1, ARL17B, CTD-2194F4.2, ARIH1, SLC30A2, TAS2R4, CSNK1A1, ATP6AP1L, AC073072.1, CDH12, ADAMTS10, NSUN6, LDHAL6A, HYCC1, SLC25A16, CTC-260E6.9, PRKY,
ZNF37A, RP11-348H3.2, PCDHGA8, TMEM263, KMT2C, ZNF90P1, ZNF525, LRRC74BNL, SPAG1, ULBP1, RP11-740N7.4, VN1R110P, ZBTB8B, NPHP3, GLYATL1P1, MFN1, MYL6BP1, MIPEPP3, ENOSF1, THA1P, AFG2A, ENO4, NUGGC, CNOT7

Gene set: ZNF514 human tf ARCHS4 coexpression
